Organism: Drosophila melanogaster
Source: Alliance of Genome Resources disease annotations
Evidence codes: IEA electronic annotation

Associated genes (1):
- alpha-Spec (alpha Spectrin): implicated via orthology, IEA based on SPTAN1 (Hsa)

Disease: hereditary spastic paraplegia 91
A hereditary spastic paraplegia that has material basis in heterozygous mutation in the SPTAN1 gene on chromosome 9q34.
Identifier: DOID:0070643
Synonyms: autosomal dominant spastic paraplegia 91; autosomal dominant spastic paraplegia 91 with or without cerebellar ataxia; SPG91
Parent terms: is a autosomal dominant disease; is a hereditary spastic paraplegia
